# mitochondria-nucleus signaling pathway

Organism: Homo sapiens
Source: Gene Ontology annotations
Aspect: biological process
Evidence codes: IEA electronic annotation; ISS sequence or structural similarity

The series of molecular signals that forms a pathway of communication from the mitochondria to the nucleus and initiates cellular changes in response to changes in mitochondrial function.

Genes annotated directly (1):
- SLC25A33 (solute carrier family 25 member 33): involved in, ISS; IEA

Identifier: GO:0031930
Synonyms: mitochondria-nucleus signal transduction; mitochondrial signaling pathway; mitochondrial signalling pathway; retrograde response
Parent terms: is a intracellular signal transduction
